# PD228093

Organism: Homo sapiens
Source: Probes & Drugs

Targets (8):
- ALDH1A1 (aldehyde dehydrogenase 1 family member A1): biochemical pActivity 4.5
- CYP1A2 (cytochrome P450 family 1 subfamily A member 2): biochemical pActivity 5.9
- CYP2C19 (cytochrome P450 family 2 subfamily C member 19): biochemical pActivity 6.05
- CYP3A4 (cytochrome P450 family 3 subfamily A member 4): biochemical pActivity 4.8
- KMT2A (lysine methyltransferase 2A): biochemical pActivity 5.25
- MEN1 (menin 1): biochemical pActivity 5.25
- POLB (DNA polymerase beta): biochemical pActivity 4.55
- RORC (RAR related orphan receptor C): biochemical pActivity 4.6
